SUMO1
Homo sapiens, Harmonizome dataset Pathway Commons Protein-Protein Interactions

small ubiquitin-like modifier 1. This gene encodes a protein that is a member of the SUMO (small ubiquitin-like modifier) protein family. It functions in a manner similar to ubiquitin in that it is bound to target proteins as part of a post-translational modification system. However, unlike ubiquitin which targets proteins for degradation, this protein is involved in a variety of cellular processes, such as nuclear transport, transcriptional regulation, apoptosis, and protein stability. It is not active until the last four amino acids of the carboxy-terminus have been cleaved off. Several pseudogenes have been reported for this gene. Alternate transcriptional splice variants encoding different isoforms have been characterized. [provided by RefSeq, Jul 2008] (NCBI Entrez Gene Database, 7341)

Link: http://www.ncbi.nlm.nih.gov/gene/7341
Set type: interacting protein
Association: protein-protein associations from low-throughput or high-throughput protein-protein interaction data
Measurement: association by data aggregation

Genes (1516):
AAAS AARS1 ABCF1 ABCF2 ABCF3 ABHD11 ABHD12 ACAT1 ACIN1 ACLY ACO2 ACOT1 ACOT7 ACOT8 ACSF3 ACTB ACTBL2 ACTC1 ACTG1 ACTL6A ACTN1 ACTN2 ACTN4 ACTR1A ACTR2
ACY1 ADAM10 ADAR ADARB2 ADD3 ADISSP ADNP ADPGK ADSL AFG2A AGPAT5 AHCTF1 AHCY AHNAK AHSA1 AHSG AIFM1 AIMP2 AK4 AKAP8 ALDH18A1 ALDH1A1 ALPP AMPD2 ANAPC1
ANAPC2 ANAPC7 ANGEL2 ANK1 ANKLE1 ANKRD28 ANLN ANXA1 ANXA11 ANXA2 ANXA5 ANXA7 AP1B1 AP1G2 AP2B1 APEX1 API5 APIP APMAP APP APTX AR ARCN1 ARFIP1 ARGLU1
ARHGDIA ARHGEF1 ARHGEF2 ARID1A ARID2 ARID3A ARID4A ARID5B ARK2N ARL13A ARMC6 ARNT ARPC1B ARPC2 ARPC4 ASAP2 ASB9 ASCC3 ASMTL ATAD3B ATF3 ATG3 ATIC ATL3 ATP2A2
ATP5F1A ATP5F1B ATP5MF ATXN1 ATXN2 ATXN2L ATXN3 ATXN7 AURKA AURKB AXIN1 BABAM2 BACH2 BAZ1A BAZ1B BCAM BCAS2 BCKDK BCL11A BCLAF1 BEND3 BHLHE40 BICD2 BID BIRC3
BIRC8 BKGD BLM BLVRA BLVRB BMS1 BOP1 BORA BPHL BRCA1 BRCC3 BRD2 BRD4 BRD7 BRD8 BRIX1 BTAF1 BTBD1 BUB1 BUB1B BUB3 BZW1 C11orf65 C1orf35 C2orf69
CAD CAMK2D CAMK2G CAMSAP2 CAND1 CAPG CAPZA1 CARD10 CASP2 CASP8 CASP8AP2 CAVIN1 CBL CBLL1 CBS CBX1 CBX3 CBX4 CCNB1 CCNL1 CCNT1 CCNT2 CCT2 CCT3 CCT4
CCT5 CCT6A CCT7 CCT8 CD40 CDC16 CDC20 CDC23 CDC27 CDC5L CDC73 CDCA8 CDK12 CDK13 CDK9 CDKN2AIP CEBPB CENPV CEP170B CEP290 CEP97 CFTR CHAF1A CHAMP1 CHD1
CHD1L CHD2 CHD3 CHD4 CHD8 CHEK1 CHERP CHFR CHID1 CILK1 CIT CKAP4 CKAP5 CLASP1 CLIC1 CLINT1 CLK3 CLTC CNDP2 CNOT1 CNOT10 CNOT12 CNOT3 CNTN2 COG1
COL16A1 COPA COPB1 COPB2 COPG1 COPG2 COPS3 COPS5 COPS6 COQ6 CPLANE1 CPOX CPSF2 CPSF3 CPSF7 CRAT CREB1 CREB5 CRYZL1 CSE1L CSNK2A1 CSNK2A2 CSNK2B CSTF3 CTBP2
CTCF CTIF CTNNA1 CTNNB1 CTNND1 CTPS1 CTSC CUL1 CWC15 CWC22 CYBB D2HGDH DARS1 DARS2 DAW1 DAXX DCAF13 DCAF8 DCPH1 DCPS DCTN2 DDB1 DDB2 DDX1 DDX17
DDX19A DDX19B DDX21 DDX23 DDX24 DDX39A DDX39B DDX3X DDX41 DDX42 DDX47 DDX5 DDX6 DEK DEPDC7 DHTKD1 DHX15 DHX30 DHX9 DIAPH1 DIDO1 DLD DMAP1 DNAAF5 DNAJA1
DNAJA4 DNM1 DNM1L DNM2 DNMT3A DNMT3B DNPEP DNTTIP2 DOCK5 DOCK8 DPP9 DRG1 DSP DST DTYMK DUSP11 DVL3 DYNC1H1 DYNC1LI1 DYNC1LI2 DYRK1A E2F1 E4F1 ECPAS ECT2
EDC4 EEF1A1 EEF1A2 EEF1G EEF2 EFTUD2 EGR1 EHD1 EHD4 EHMT1 EIF2B2 EIF2B4 EIF2D EIF2S3 EIF3B EIF3E EIF3G EIF3I EIF4A1 EIF4A2 EIF4A3 EIF4E EIF4G1 EIF4G2 EIF5B
EIPR1 ELAC2 ELAVL1 ELAVL3 ELAVL4 ELF2 ELK1 ELP1 ENAH ENO1 ENO2 ENO3 EOGT EPAS1 EPB41L3 EPHX1 EPPK1 EPS8L2 ERAL1 ERCC1 ERCC6L ERMP1 ERP44 ESR1 ETF1
ETFDH ETHE1 ETV1 ETV4 ETV6 EWSR1 EXD2 EXOC2 EXOC4 EXOC5 EXOC7 EXOSC10 FADD FADS2 FAF1 FAM120A FAM120C FAM76B FANCD2 FANCI FANCM FARS2 FARSA FAS FASLG
FASN FBL FBXL18 FBXO21 FEN1 FERMT1 FHOD1 FLI1 FLNA FLOT1 FOS FOXJ3 FOXL2 FOXM1 FTO FTSJ3 FUBP1 FUS FXR1 FZD8 GAA GAPDH GAR1 GART GATA1
GATAD2A GATAD2B GATD3 GBE1 GCM1 GCN1 GEMIN4 GEMIN5 GEMIN6 GFPT1 GIGYF2 GIT1 GLP1R GLUD1 GLYR1 GMPS GNA12 GNAL GNAS GNAT2 GNB3 GNE GNL1 GNL3 GNPDA1
GNPDA2 GOLGB1 GOPC GPATCH8 GPI GPS2 GPSM2 GRK2 GRSF1 GRWD1 GSDME GSR GTF2A1 GTF2H2C GTF2I GTF2IRD2 GTF3C1 GTF3C2 GTF3C5 GTPBP1 GTPBP4 GULP1 H1-1 H1-2 H1-3
H1-4 H1-5 H1-6 H2AC13 H2AC21 H2AC4 H2AC6 H2AZ1 H2BC13 H2BC21 H2BC3 H3-4 H3-5 H3C2 H4C6 H6PD HARS1 HAUS1 HAUS5 HAUS7 HAUS8 HBS1L HDAC1 HDAC2 HDAC3
HDAC4 HDAC6 HDAC9 HDGF HDLBP HEATR1 HELLS HELQ HERC2 HIC2 HIF1A HINT3 HIP1R HIPK2 HIPK3 HIRA HIVEP2 HK1 HLA-A HLA-B HLA-C HLTF HNF4A HNRNPA0 HNRNPA1
HNRNPA2B1 HNRNPA3 HNRNPAB HNRNPC HNRNPCL1 HNRNPD HNRNPDL HNRNPF HNRNPH1 HNRNPH2 HNRNPH3 HNRNPK HNRNPL HNRNPM HNRNPU HNRNPUL2 HP1BP3 HPRT1 HSF1 HSF2 HSF4 HSP90AA1 HSP90AB1 HSP90B1 HSPA12A
HSPA1B HSPA5 HSPA6 HSPA8 HSPA9 HSPB1 HSPBP1 HSPD1 HTT HUWE1 IARS2 IDE IDH2 IFIH1 IFIT1 IFIT5 IGF1R IKBKE IKBKG ILF2 ILF3 IMP4 ING2 INO80B INTS1
INTS12 INTS13 INTS3 INTS6 INTS8 IPO4 IPO5 IPO7 IPO9 IQGAP1 IRAK1 IRF1 IRF2BP1 IRF2BP2 IRF2BPL IRF7 IRS1 ITPK1 ITPR3 IVD JUN KANSL1 KARS1 KAT2A KAT5
KAT6B KCNA5 KCNB1 KCNC3 KCNK1 KCTD15 KDM1A KDM5B KHDRBS1 KHSRP KIF11 KIF14 KIF21A KIF24 KIF2C KIF3C KIF4A KIFC1 KLF16 KLF7 KMT5A KNL1 KNOP1 KNSTRN KPNA2
KPNA3 KPNA4 KPNB1 KRT14 KRT18 KRT19 KRT5 KRT8 KTN1 L3MBTL2 LARP1 LARS2 LAS1L LBR LDHB LENG9 LGMN LIAT1 LIMD1 LIMS1 LMNA LMO7 LOXL2 LPP LPXN
LRCH1 LRP4 LRPAP1 LRRC1 LRRC40 LRWD1 LSG1 LSS LTF LUC7L2 MACF1 MACROH2A1 MACROH2A2 MAD1L1 MAF MAFA MAFG MAGEE2 MALT1 MAP2K1 MAP2K4 MAP2K7 MAP3K1 MAP4 MAP7
MARK2 MATR3 MBD1 MCAT MCCC2 MCM2 MCM3 MCM4 MCM7 MCTS1 MDC1 MDM2 MDM4 MDN1 MECOM MED12 MED12L MED16 MED4 MEF2A MEF2B MEF2C MEF2D MELK MEPCE
METAP1 METAP1D METTL17 MIER3 MITF MKI67 MLX MMS19 MOGS MPHOSPH10 MPP2 MRE11 MRPL27 MRPS2 MRTFA MSH2 MSH6 MSX1 MTA2 MTA3 MTBP MTDH MTHFD1 MTREX MUL1
MVP MX1 MYB MYBBP1A MYH10 MYH9 MYO15B MYO1C MYOF MZF1 N4BP1 NACA NACA2 NACC1 NAP1L1 NAT10 NBN NCAPD2 NCAPH NCBP1 NCLN NCOA1 NCOA2 NCOA3 NCOA5
NCOR1 NCOR2 NDC80 NDRG3 NDUFAF6 NDUFB3 NDUFS6 NEDD8 NEK10 NELFB NELFE NF1 NFATC1 NFE2L2 NFIB NFIX NFKB1 NFKB2 NFKBIA NHP2 NIBAN2 NIN NIPBL NIPSNAP2 NIPSNAP3A
NKRF NKTR NLE1 NOC3L NOL6 NOLC1 NONO NOP14 NOP2 NOP56 NOP58 NOS1 NOX5 NPLOC4 NPM1 NPTX1 NQO1 NR1H4 NR1I2 NR3C1 NR3C2 NR5A2 NRG1 NSF NSMCE2
NSUN2 NSUN5 NUCLEOLIN NUDC NUDT19 NUDT21 NUF2 NUMA1 NUP107 NUP153 NUP155 NUP188 NUP205 NUP210 NUP214 NUP43 NUP62 NUP88 NUP93 NUP98 NUSAP1 NXF1 OBSCN OGDH OGDHL
OGFOD1 OGT OPLAH ORC2 ORC3 OSBP OSBPL2 OSBPL3 OTUB1 OTUD6B OXSR1 PA2G4 PABPC1 PABPC4 PAFAH1B1 PAICS PAK1IP1 PAK4 PARK7 PARP1 PARP12 PARVA PARVB PATJ PAX6
PBRM1 PBXIP1 PC PCBP1 PCBP2 PCID2 PCK2 PCMT1 PCNA PCNT PCYT2 PDCD11 PDE12 PDGFC PDIA6 PDLIM5 PDLIM7 PDP1 PDS5B PDXK PELO PELP1 PEPD PES1 PFKM
PFKP PFN1 PGD PGK1 PHF1 PHF6 PHF8 PHGDH PHLDA1 PHYKPL PIAS1 PIAS2 PIAS3 PIAS4 PICALM PIK3C3 PIKFYVE PITHD1 PITRM1 PKM PKN2 PKP1 PLAA PLAAT4 PLAG1
PLAGL2 PLAU PLCL2 PLD3 PLEC PLK1 PLK3 PLOD1 PLRG1 PM20D2 PML PMPCA PMPCB PNN POLD1 POLE POLG2 POLR1A POLR1C POLR1G POLR3D POLR3E POTEE POU5F1 PPARA
PPARG PPFIA1 PPIL3 PPIP5K2 PPM1B PPM1D PPM1J PPP1CA PPP1CC PPP1R10 PPP2CA PPP2R1A PPP2R2A PPP5C PRCC PRDM1 PRDX3 PRDX4 PRDX5 PREP PRKAA1 PRKACB PRKDC PRMT7 PROX1
PRP4K PRPF19 PRPF3 PRPF4 PRPF40A PRPF6 PRPF8 PRRC1 PRSS50 PSIP1 PSMA1 PSMC1 PSMC2 PSMC3 PSMC4 PSMC5 PSMC6 PSMD1 PSMD11 PSMD12 PSMD13 PSMD2 PSMD3 PSTPIP2 PTBP1
PTBP2 PTBP3 PTEN PTER PTGS2 PTPN1 PTPN11 PTPRB PUM1 PUM3 PWP2 PXN PYGL QARS QTRT2 RABEPK RAC1 RACGAP1 RAD18 RAD21 RAD50 RAD51 RAD52 RAD54L2 RAI14
RALY RALYL RAN RANBP1 RANBP10 RANBP2 RANBP9 RANGAP1 RARA RAVER1 RAVER2 RB1 RBAK RBBP4 RBBP5 RBBP7 RBM14 RBM15 RBM15B RBM17 RBM25 RBM27 RBM28 RBM33 RBM39
RBM4 RBM45 RBM7 RBMX RBMXL2 RCC1 RCOR1 REPIN1 RFC2 RFC3 RFC4 RFC5 RFX1 RFX5 RGPD4 RGPD6 RGPD8 RIF1 RIOK2 RIPK1 RLIG1 RNF111 RNF130 RNF167 RNF168
RNF169 RNF17 RNF20 RNF32-DT RNF4 ROCK2 RPF2 RPL10 RPL10A RPL11 RPL12 RPL13 RPL17 RPL18A RPL21 RPL22 RPL23A RPL24 RPL26 RPL27A RPL28 RPL3 RPL31 RPL4 RPL5
RPL6 RPL7 RPL7A RPL8 RPLP0 RPN1 RPP40 RPS11 RPS13 RPS14 RPS16 RPS17 RPS18 RPS23 RPS27 RPS3 RPS3A RPS6 RPS6KA4 RPS6KB2 RPS8 RPS9 RPSA RPUSD4 RRBP1
RREB1 RRP15 RRP1B RSBN1 RSF1 RSL1D1 RTCB RUVBL1 RUVBL2 RWDD3 RXRA RXRB SAE1 SAFB SAFB2 SALL1 SALL4 SAMHD1 SAP130 SARNP SART1 SATB1 SCAF8 SCAPER SCLY
SCRIB SCYL2 SDF2 SDF2L1 SDHA SEC13 SEC16A SEC23A SEC24C SEC31A SEH1L SEMA3A SEMA6A SENP1 SENP2 SENP3 SENP5 SENP6 SEPTIN6 SEPTIN9 SERBP1 SERPINH1 SETBP1 SETX SF3A1
SF3A2 SF3A3 SF3B1 SF3B2 SF3B3 SF3B4 SFI1 SFPQ SH3KBP1 SHC1 SHMT1 SHROOM3 SIMC1 SIN3A SKIL SLC25A1 SLC25A12 SLC25A5 SLC2A1 SLC30A7 SLC39A6 SLC39A7 SLC3A2 SLX4 SMAD4
SMAD5 SMARCA2 SMARCA4 SMARCA5 SMARCAD1 SMARCB1 SMARCC1 SMARCC2 SMARCD1 SMARCE1 SMC1A SMC1B SMC2 SMC3 SMC4 SMC5 SMC6 SMCHD1 SMN2 SMPD4 SMTN SNAPC4 SND1 SNIP1 SNRNP200
SNRNP40 SNRNP70 SNRPA SNRPA1 SNRPD1 SNRPD3 SNRPE SNW1 SNX12 SNX2 SNX8 SOBP SOD2 SON SOWAHC SOX10 SOX3 SOX6 SP1 SP100 SP3 SPAG5 SPAG9 SPATS2L SPEN
SPINDOC SPTAN1 SPTBN1 SREBF1 SREBF2 SREK1 SRF SRP54 SRP68 SRP72 SRRM1 SRRM2 SRSF1 SRSF4 SRSF7 SSRP1 SSUH2 STAB1 STAB2 STAG2 STAMBP STAMBPL1 STAT3 STIM1 STK24
STMN2 STOM STRAP STRN4 STXBP4 SUGT1 SULT1A1 SUMO2 SUMO3 SUMO4 SUN1 SUPT16H SUPT7L SYDE2 SYMPK SYT7 TAF12 TAF15 TAF5 TAF5L TANC2 TANK TARDBP TARS1 TBCD
TBK1 TBL1XR1 TBL2 TBL3 TBX2 TCERG1 TCF4 TCOF1 TCP1 TDG TDP2 TECR TEX30 TFAP2A TFAP2B TFAP2C TGM2 THAP1 THOC1 THOC2 THOP1 THRA THRAP3 THRB TIAL1
TIE1 TIPRL TKT TLE2 TLN1 TLN2 TMED10 TMEM201 TMEM25 TMLHE TMOD3 TMPO TNFAIP2 TNFRSF1A TNPO1 TNPO3 TNS3 TOE1 TOGARAM1 TOP1 TOP1MT TOP2A TOP2B TOPBP1 TOPORS
TOR2A TOR4A TP53 TP53BP1 TP63 TP73 TPP1 TPR TPX2 TRA2A TRAF3 TRAF6 TRAP1 TRIM21 TRIM24 TRIM25 TRIM28 TRIM33 TRIM4 TRIM5 TRIOBP TRIP12 TRIP13 TRMT1L TRMT61A
TRPS1 TRRAP TRUB1 TSC22D3 TSG101 TSHZ2 TSLIG3B TSNAX TSR1 TTI2 TTLL12 TTN TUBA1A TUBA1B TUBA1C TUBA3E TUBA4A TUBB TUBB1 TUBB2B TUBB3 TUBB4A TUBB4B TUBB6 TUBB8
TUBG1 TUBGCP2 TUBGCP3 TUBGCP4 TUFM TWF1 TWF2 TXNDC5 U2AF1 U2AF2 U2SURP UBA2 UBA5 UBAP2 UBB UBC UBE2I UBE2K UBE2M UBE2N UBE2S UBL4A UBN1 UBR4 UBTF
UCHL5 UHRF2 UIMC1 UMPS UNC45A UPF1 UPF2 UQCRC1 UQCRC2 UROC1 USO1 USP10 USP11 USP22 USP24 USP25 USP39 USP7 USPL1 UTP14A UTP18 UTP20 UTP3 UTP4 VCP
VHL VIM VPS33A VPS33B VPS35 VPS36 VPS51 WAC WDCP WDFY1 WDR1 WDR18 WDR33 WDR43 WIZ WNK1 WRN WRNIP1 XPC XPO1 XPO5 XPO7 XRCC1 XRCC5 XRN2
YAP1 YEATS4 YLPM1 YTHDC1 YWHAE YWHAG YY1 ZBTB16 ZBTB2 ZBTB33 ZBTB35 ZBTB46 ZBTB7A ZBTB7C ZC3H11A ZC3H13 ZC3H18 ZC3H4 ZC3HAV1 ZC3HC1 ZCCHC12 ZCCHC7 ZEB1 ZEB2 ZFC3H1
ZFHX2 ZFP91 ZFX ZHX1 ZIC2 ZMYM2 ZMYM4 ZMYM5 ZMYND11 ZMYND8 ZNF106 ZNF107 ZNF141 ZNF148 ZNF174 ZNF221 ZNF224 ZNF226 ZNF24 ZNF280C ZNF281 ZNF317 ZNF362 ZNF410 ZNF431
ZNF451 ZNF462 ZNF568 ZNF592 ZNF638 ZNF687 ZNF708 ZNF711 ZNF768 ZNF771 ZNF800 ZNF91 ZNHIT6 ZNRD2 ZSCAN12 ZYX
